Relations of Homo sapiens BIVM-ERCC5 in curated interaction databases, through Pathway Commons

BIVM-ERCC5 interacts with CDK7 (BioGRID) [PMID 36736316]; CLK1 (BioGRID) [PMID 36736316]; CLK2 (BioGRID) [PMID 36736316]; CLK3 (BioGRID) [PMID 36736316]; CLK4 (BioGRID) [PMID 36736316]; H3-3A (BioGRID) [PMID 36089195]; H3-3B (BioGRID) [PMID 36089195].